Organism: Homo sapiens
Source: DSigDB
Evidence: PubChem bioassay activity

Targets (4):
- IDH1 (isocitrate dehydrogenase (NADP(+)) 1): Potency 20.5962 uM
- MRGPRX1 (MAS related GPR family member X1)
- IL1B (interleukin 1 beta)
- ATXN2 (ataxin 2): Potency 35.4813 uM

Compound: SAQUINAVIR
